Regulon: CUC3 binding targets
Species: Arabidopsis thaliana
Database: Plant Cistrome DAP-seq (O'Malley et al. 2016)
Family: NAC
Product: NAC (No Apical Meristem) domain transcriptional regulator superfamily protein
GEO sample: GSM1925582
Assay: DAP-seq on PCR-amplified, unmethylated leaf genomic DNA
Peaks: 1855
Target rule: peak summit from 1,000 bp upstream to 200 bp downstream of the gene start

Genes with a peak near their start (542):
ABAP1, ABCA3, ABCA8, ABCB17, ABCC10, ABCG35, ABCI16, ACR8, AGL83, AGL86, AIP3, AIRP2, AL7, ALDH3H1, ANNAT4, ANX2, APK2A, APX3, APX5, ARO1, ASL1, ASN3, AT1G01170, AT1G01180, AT1G01453,
AT1G02540, AT1G02550, AT1G02670, AT1G02760, AT1G03510, AT1G03670, AT1G03990, AT1G05990, AT1G06923, AT1G08040, AT1G08125, AT1G08790, AT1G09176, AT1G11240, AT1G15800, AT1G15810, AT1G16560, AT1G16905, AT1G20100, AT1G20110, AT1G20520, AT1G21140, AT1G21790, AT1G22660, AT1G22885,
AT1G23040, AT1G23510, AT1G23560, AT1G26390, AT1G26400, AT1G26430, AT1G26650, AT1G27050, AT1G27700, AT1G28040, AT1G29100, AT1G29720, AT1G30910, AT1G31550, AT1G32190, AT1G32250, AT1G32470, AT1G32910, AT1G33670, AT1G34490, AT1G35420, AT1G36070, AT1G43666, AT1G48400, AT1G48510,
AT1G48970, AT1G49110, AT1G49610, AT1G50070, AT1G50110, AT1G50120, AT1G50870, AT1G52550, AT1G52820, AT1G53550, AT1G53815, AT1G53820, AT1G55680, AT1G57565, AT1G58037, AT1G58120, AT1G58122, AT1G60505, AT1G60750, AT1G61420, AT1G61440, AT1G61450, AT1G61470, AT1G62520, AT1G63530,
AT1G63535, AT1G63950, AT1G64010, AT1G64020, AT1G65170, AT1G66130, AT1G67855, AT1G67856, AT1G69470, AT1G72580, AT1G72590, AT1G73630, AT1G77480, AT1G77890, AT1G78720, AT1G78820, AT1G80150, AT1G80230, AT2G01010, AT2G01020, AT2G01021, AT2G01023, AT2G02890, AT2G02900, AT2G03610,
AT2G05330, AT2G08986, AT2G10560, AT2G14500, AT2G15325, AT2G16530, AT2G16586, AT2G18193, AT2G18330, AT2G19410, AT2G20805, AT2G21760, AT2G21920, AT2G22650, AT2G22660, AT2G24550, AT2G26490, AT2G29040, AT2G29300, AT2G29360, AT2G29780, AT2G29930, AT2G32050, AT2G32600, AT2G33815,
AT2G34890, AT2G37660, AT2G38790, AT2G40450, AT2G40990, AT2G41150, AT2G41170, AT2G42360, AT2G42370, AT2G42910, AT2G43960, AT2G46170, AT2G47560, AT2G47880, AT3G01190, AT3G01202, AT3G04200, AT3G04330, AT3G05150, AT3G05350, AT3G06880, AT3G06890, AT3G07070, AT3G07115, AT3G07570,
AT3G08670, AT3G09540, AT3G10580, AT3G11385, AT3G11560, AT3G11770, AT3G13010, AT3G15040, AT3G15770, AT3G15960, AT3G16510, AT3G17530, AT3G18120, AT3G19508, AT3G19615, AT3G19790, AT3G20200, AT3G20220, AT3G20680, AT3G21781, AT3G24250, AT3G24260, AT3G25550, AT3G26140, AT3G27050,
AT3G27860, AT3G28510, AT3G28570, AT3G41761, AT3G41762, AT3G41768, AT3G41979, AT3G43750, AT3G44006, AT3G45390, AT3G45760, AT3G46800, AT3G46890, AT3G47660, AT3G48020, AT3G48275, AT3G49051, AT3G49725, AT3G50290, AT3G50910, AT3G51360, AT3G51670, AT3G53940, AT3G55890, AT3G56350,
AT3G56360, AT3G57790, AT3G57950, AT3G58020, AT3G58210, AT3G58250, AT3G58820, AT3G58877, AT3G59240, AT3G60110, AT3G63290, AT4G00560, AT4G00780, AT4G01030, AT4G03290, AT4G04090, AT4G05240, AT4G05265, AT4G05270, AT4G05494, AT4G08730, AT4G08740, AT4G09100, AT4G09120, AT4G09130,
AT4G09300, AT4G09440, AT4G09940, AT4G09970, AT4G10507, AT4G10820, AT4G10860, AT4G11175, AT4G11700, AT4G11910, AT4G12065, AT4G14530, AT4G14990, AT4G15040, AT4G16050, AT4G17260, AT4G18100, AT4G24350, AT4G24440, AT4G25160, AT4G26370, AT4G26375, AT4G26380, AT4G27900, AT4G28330,
AT4G28430, AT4G29030, AT4G30030, AT4G30310, AT4G30872, AT4G31070, AT4G31460, AT4G31620, AT4G33150, AT4G33860, AT4G34930, AT4G35025, AT4G35030, AT4G35670, AT4G36790, AT4G37409, AT4G38552, AT4G38560, AT4G38870, AT4G39345, AT4G39530, AT4G39670, AT5G01734, AT5G01740, AT5G03450,
AT5G03452, AT5G04710, AT5G05750, AT5G07090, AT5G07135, AT5G07600, AT5G07610, AT5G09770, AT5G10340, AT5G10660, AT5G14690, AT5G14990, AT5G15570, AT5G16420, AT5G16920, AT5G18910, AT5G18920, AT5G19870, AT5G22190, AT5G23710, AT5G24940, AT5G25102, AT5G25420, AT5G25430, AT5G26100,
AT5G26114, AT5G33370, AT5G37050, AT5G37140, AT5G37220, AT5G38386, AT5G39390, AT5G42050, AT5G42850, AT5G44345, AT5G44375, AT5G44550, AT5G46105, AT5G46490, AT5G48510, AT5G48710, AT5G49350, AT5G51110, AT5G51260, AT5G52270, AT5G52420, AT5G52780, AT5G53960, AT5G55055, AT5G55060,
AT5G55110, AT5G55840, AT5G57080, AT5G57345, AT5G57510, AT5G57730, AT5G60060, AT5G60070, AT5G60080, AT5G60260, AT5G60520, AT5G65130, AT5G66070, AT5G67410, AT5G67540, AT5G67640, ATL1F, BAG2, BCS1, BETA-OHASE 1, BG3, BGLU46, BHLH100, BHLH101, BLH11,
BPS3, BRH1, BZIP49, CBSX3, CCL, CDC25, CDKC;1, CEN2, CID13, CIPK17, CKS, CLE10, CLE9, CLL1, CLPR4, CNGC16, CRD1, CRK13, CRK36, CSLB01, CYCA3;3, CYP711A1, CYP71B2, CYP71B38, CYP86C2,
CYP86C3, DAZ2, DBE1, DBR1, DES-1-LIKE, DPD1, DPE1, DRT112, EC1.2, EIR1, EMB1270, emb2731, EMB2758, ERL1, ESP, FHY1, FLS5, G3Pp2, GAD5, GAE5, GATA23, GFAT, GGPS2, GH9B16, GLN1;4,
GLTP1, GSTF12, GSTF7, GSTU14, GSTU7, GUT15, HA8, HB16, HB2, HDG7, HEMB1, HIR2, HO4, IAA18, IAA29, ICK1, IDA, IDH-IV, ILL5, KLCR1, KPL, LBD5, LCR38, LCR54, MAP2B,
MAP65-2, MEB1, MGD1, MIF3, MIOX2, MIR156h, MIR822, ML3, MS2, MYB16, MYB49, MYB85, NAC010, NAC052, NAC083, NF-YB3, NFD4, NHL25, NMT1, NRPD1A, NUDT8, OBP4, OFP17, OFP4, OPR2,
p24beta2, PAB1, PAP1, PDE337, PDLP8, PERK14, PHS1, PIMT1, PIPK11, PPa5, PRK, PTEN1, PUP6, RALFL19, RALFL20, RCAR1, RD19, RGP3, RIC5, RLM1, RLP20, RLP30, RLP36, RLP55, ROPGEF9,
RPN12b, RR20, SAL2, SAP7, SARA1A, SAUR20, SCE1, scpl36, SDG21, SEC15A, SGR2, SHH1, SK13, SK2, SK21, SK42, SLK2, SmD3, SNOR105, SPPL5, SQS2, STP6, SVL4, TAPX, TASIR-ARF,
THH1, TIM17-1, TRFL4, TSD2, TUB4, TUB6, U6-29, UBC36, UGD2, UGLYAH, UGT76C1, UNE14, WAK5, WIH3, XTH19, YKT61, YSL2
